# PMC7373278-pone.0236187.s013.xlsx-MCF7 Genes Overexpressed In AR-Gene ID AR

Organism: Homo sapiens
Source: Enrichr library Rummagene transcription factors
Set type: gene sets mined from supplementary tables of open-access papers
Resource: https://rummagene.com/

Genes (311):
ABCC2 ABCG2 ABLIM3 ACOT11 ACSS2 ACTBL2 ADGRE2 ADGRE5 ADGRG6 ADORA2B AFF3 AGR2 AKR1B10 AKR1B15 AKR1C1 AKR1C2 AKR1C3 AKR1C4 ALDH1A3 ALDH3A1 ALOXE3 AMIGO2 AMPH ANGPTL4 ANKRD35
ANXA1 ANXA8 ANXA8L1 AQP3 ARL14 ARPIN ASPH B3GNT3 B4GALNT1 BCAR3 BMP5 BRSK1 BTC C2CD4A CALHM1 CAPN2 CAPN8 CASP14 CAV1 CBR3 CCDC160 CCL22 CCNA1 CD109 CD68
CDC42EP3 CDKN2A CDKN2B CEMIP CETN1 CHMP3 CHRM1 CKS1B CLCF1 CLCN4 CLDN1 CLIP4 CLMP CMKLR2 CMTM3 COL4A5 COX7A2 COX7A2P2 CREG2 CSGALNACT1 CTSL CTSV CYP1A1 CYP1B1 CYSRT1
DAPP1 DLX5 DNAJC3 DNER DUSP4 DUSP5 DUSP6 DYNC1I1 EFEMP1 EGF EGLN3 EIF3C EIF3CL ELF5 EMP1 ENC1 ENTPD6 EPHB6 ERRFI1 ETV4 ETV5 F2RL1 FADS2 FAM174C FAM47E
FAM47E-STBD1 FBLN5 FDPS FFAR2 FLRT3 FMOD FOSL1 FOXN1 FOXQ1 FRMD4B FTH1 FTL GADD45A GBP1 GBP2 GBP3 GCLM GDF15 GDPD5 GEM GJA3 GP2 GPD1 GPR3 GRAMD1B
GRHL3 H1-3 H1-4 H2AC12 H3C13 H3C14 H3C15 HGD HHIPL2 HMGCS1 HMOX1 IDS IL18 INAVA INHBA ISG20 ITGA10 ITGA5 ITGB4 ITGB6 KCNAB2 KCNMA1 KMO KRT14 KRT16
KRT20 KRT32 KRT6A KRT6B KRT6C KRT81 KRT83 KRT85 KRT86 KYNU LAMC2 LARP6 LIF LIMCH1 LMO7 LOXL2 LRP10 LRRC4 LXN LY6G5B MAFF MALL MAOA MAOB MAP1B
MAP2 ME1 MGST1 MMP25 MSMO1 MST1R MVD MYL12A MYL12B MYO7A NCF4 NEU1 NGEF NHSL2 NRP1 NTSR1 OSGIN1 OXTR P2RY6 PANX2 PAOX PAPSS2 PARM1 PCDH9 PDE4D
PDLIM2 PEG10 PHACTR3 PHLDA1 PHLDA2 PHOSPHO1 PIMREG PLAT PLEK2 PLEKHA4 PLK2 PLXNA2 PNPLA3 PRUNE2 PSAPL1 PTAFR PTGER2 PYGB QPCT RAI2 RASD1 RASGEF1A RELB RGCC RHCG
RIMKLA RIN1 RNF103-CHMP3 RNF224 RNF39 RPLP1 RPS21 RPS27 RUNX1T1 RUNX2 S100A10 S100A16 S100A4 S1PR3 SACK1A SAT1 SCHIP1 SCIN SCO2 SDCBP SDCBP2 SDR16C5 SERPINB5 SERPINE2 SFMBT2
SFXN3 SHC4 SIPA1L2 SLC15A3 SLC25A18 SLC44A3 SLC45A3 SLC67A1 SLC7A11 SLC7A8 SLCO4C1 SMCO4 SOX21 SPHK1 SPNS2 SPRR1A SPRR1B SPRY4 SPTSSA SQOR SRPX2 ST3GAL1 STAMBPL1 STK32B TACR2
TBC1D8B TENT5C TFPI TGFBR2 THBD TIMP1 TIMP4 TMEM156 TMEM158 TMEM208 TMEM45B TMEM63C TMEM92 TMPRSS11E TNFRSF11B TNFRSF19 TNFRSF21 TNIK TP53INP2 TRIB2 TRIB3 TRIM16 TRIM16L TRIM29 TUBA4A
TXN TXNRD1 UBALD2 UGT1A6 UPP1 VIPR1 XKRX ZCCHC12 ZCCHC18 ZNF365 ZNF804A

Study: PMC7373278
